GO0055114 oxidation reduction process
Homo sapiens, miEAA, miRWalk GO mature

microRNAs (87):
- hsa-miR-125b-5p
- hsa-miR-130b-5p
- hsa-miR-16-5p
- hsa-miR-30c-5p
- hsa-miR-335-5p
- hsa-miR-183-5p
- hsa-miR-7-5p
- hsa-miR-19b-3p
- hsa-miR-221-3p
- hsa-miR-296-3p
- hsa-miR-98-5p
- hsa-miR-484
- hsa-miR-31-5p
- hsa-miR-185-5p
- hsa-miR-93-3p
- hsa-miR-107
- hsa-miR-23b-3p
- hsa-miR-186-5p
- hsa-miR-27b-3p
- hsa-miR-9-5p
- hsa-miR-181a-5p
- hsa-miR-488-3p
- hsa-miR-148a-3p
- hsa-miR-155-5p
- hsa-miR-324-5p
- hsa-miR-100-5p
- hsa-miR-17-5p
- hsa-miR-103a-3p
- hsa-miR-215-5p
- hsa-miR-877-3p
- hsa-miR-320a-3p
- hsa-miR-18a-3p
- hsa-miR-328-3p
- hsa-miR-148b-3p
- hsa-miR-149-5p
- hsa-miR-29b-3p
- hsa-miR-501-3p
- hsa-miR-320b
- hsa-miR-652-3p
- hsa-miR-130b-3p
- hsa-miR-93-5p
- hsa-miR-500a-3p
- hsa-miR-132-3p
- hsa-miR-128-3p
- hsa-miR-106a-5p
- hsa-miR-15b-5p
- hsa-miR-26b-5p
- hsa-miR-615-3p
- hsa-miR-744-5p
- hsa-miR-122-5p
- hsa-miR-373-3p
- hsa-miR-671-5p
- hsa-miR-488-5p
- hsa-miR-125a-5p
- hsa-miR-193b-3p
- hsa-miR-181d-5p
- hsa-let-7a-5p
- hsa-miR-339-5p
- hsa-miR-27a-3p
- hsa-miR-1296-5p
- hsa-miR-20a-5p
- hsa-miR-340-5p
- hsa-let-7b-5p
- hsa-miR-423-3p
- hsa-miR-145-5p
- hsa-miR-153-3p
- hsa-miR-30a-5p
- hsa-miR-1180-3p
- hsa-miR-935
- hsa-miR-96-5p
- hsa-miR-34a-5p
- hsa-miR-92a-3p
- hsa-let-7e-5p
- hsa-miR-29a-3p
- hsa-miR-497-5p
- hsa-miR-1226-3p
- hsa-miR-760
- hsa-miR-197-3p
- hsa-miR-106b-5p
- hsa-miR-92b-3p
- hsa-miR-1-3p
- hsa-miR-124-3p
- hsa-miR-99a-5p
- hsa-miR-192-5p
- hsa-miR-1301-3p
- hsa-miR-301b-3p
- hsa-miR-222-3p
